Gene list: MP:0002746 abnormal semilunar valve morphology
Species: Mus musculus
Database: Enrichr library MGI Mammalian Phenotype 2017
Set type: genes associated with a phenotype

Genes (19):
- Ackr3 (atypical chemokine receptor 3)
- Adam17 (a disintegrin and metallopeptidase domain 17)
- Bmpr2 (bone morphogenetic protein receptor type 2)
- Egfr (epidermal growth factor receptor)
- Fgfrl1 (fibroblast growth factor receptor-like 1)
- Foxc1 (forkhead box C1)
- Gja1 (gap junction protein, alpha 1)
- Hbegf (heparin-binding EGF-like growth factor)
- Hectd1 (HECT domain E3 ubiquitin protein ligase 1)
- Hey2 (hairy/enhancer-of-split related with YRPW motif 2)
- Hspg2 (perlecan (heparan sulfate proteoglycan 2))
- Tbx1 (T-box 1)
- Nfatc1 (nuclear factor of activated T cells, cytoplasmic, calcineurin dependent 1)
- Phc1 (polyhomeotic 1)
- Plce1 (phospholipase C, epsilon 1)
- Sox4 (SRY (sex determining region Y)-box 4)
- Ssr1 (signal sequence receptor, alpha)
- Tgfb2 (transforming growth factor, beta 2)
- Tll1 (tolloid-like)
